MAP kinase kinase activity
Homo sapiens, Harmonizome dataset GO Molecular Function Annotations 2023

Catalysis of the concomitant phosphorylation of threonine (T) and tyrosine (Y) residues in a Thr-Glu-Tyr (TEY) thiolester sequence in a MAP kinase (MAPK) substrate. (Gene Ontology, GO_0004708)

Link: http://amigo.geneontology.org/amigo/term/GO:0004708
Set type: molecular function
Association: gene-molecular function associations from curated gene annotations
Measurement: association by literature curation

Genes (15):
- MAP2K7 (mitogen-activated protein kinase kinase 7)
- MAP3K9 (mitogen-activated protein kinase kinase kinase 9)
- MAPK14 (mitogen-activated protein kinase 14)
- BRAF (B-Raf proto-oncogene, serine/threonine kinase)
- SBK2 (SH3 domain binding kinase family member 2)
- MAPKAPK3 (MAPK activated protein kinase 3)
- MAP2K6 (mitogen-activated protein kinase kinase 6)
- MAPKAPK5 (MAPK activated protein kinase 5)
- MAP2K5 (mitogen-activated protein kinase kinase 5)
- MAP2K4 (mitogen-activated protein kinase kinase 4)
- MAPK10 (mitogen-activated protein kinase 10)
- MAP2K1 (mitogen-activated protein kinase kinase 1)
- MAP2K2 (mitogen-activated protein kinase kinase 2)
- PAK3 (p21 (RAC1) activated kinase 3)
- MAP2K3 (mitogen-activated protein kinase kinase 3)
